Organism: Homo sapiens
Source: Probes & Drugs

Targets (5):
- SSTR1 (somatostatin receptor 1): biochemical pActivity 5.32
- SSTR2 (somatostatin receptor 2): biochemical pActivity 6.46
- SSTR3 (somatostatin receptor 3): biochemical pActivity 6.0
- SSTR4 (somatostatin receptor 4): biochemical pActivity 6.0
- SSTR5 (somatostatin receptor 5): biochemical pActivity 6.91

Compound: LANREOTIDE
